Organism: Homo sapiens
Source: miEAA, NPInter precursor

microRNAs (1):
hsa-mir-196a-2

microRNA set: RP5-839B4.8
